Organism: Danio rerio
Source: Gene Ontology annotations
Aspect: molecular function
Evidence codes: IEA electronic annotation

Genes annotated directly (1):
- ptafr: enables, IEA

GO term: platelet activating factor receptor activity
Combining with platelet activating factor to initiate a change in cell activity.
Identifier: GO:0004992
Synonyms: PAF receptor activity
Parent terms: is a G protein-coupled receptor activity
